microRNA set: positive regulation of mitochondrial membrane permeability involved in apoptotic process (GO:1902110)
Species: Rattus norvegicus
Database: miEAA, GO Annotations indirect mature

microRNAs (3):
- rno-miR-222-3p
- rno-miR-221-3p
- rno-miR-24-3p
